Organism: Caenorhabditis elegans
Source: WormEnrichr library Coexpression Predicted GO Biological Process 2018
Set type: genes predicted for the term from their co-expression with genes already linked to it

Genes (200):
aagr-1, aagr-2, aat-4, abhd-3.1, abhd-3.2, AC3.5, acaa-2, acox-1.1, acox-1.2, acox-1.4, acox-1.5, acs-1, adm-4, amt-4, ape-1, app-1, asg-2, asp-2, asp-4, B0041.5, bas-1, bckd-1B, bli-4, bre-1, C01B10.3,
C14H10.3, C26B9.5, C26C6.9, C45E5.1, C47E12.2, C49C3.9, C55B6.1, cblc-1, cept-1, cgt-3, cnnm-2, cogc-5, cogc-6, copd-1, cope-1, coq-1, coq-5, coq-8, cpr-5, cpz-2, csq-1, ctsa-1.1, ctsa-2, ctsa-3.1, cyp-35A2,
daf-22, ddl-3, dhcr-24, dhgd-1, dhhc-3, dhod-1, dhs-21, dhs-28, dpm-1, ech-1.2, ech-5, eelo-2, eif-2A, elo-1, elo-2, elo-6, erd-2.1, F11A10.6, F13H10.3, F19C7.2, F26H9.5, F30F8.9, F32H5.1, F35C8.5, F56F10.1,
famk-1, fars-1, fat-1, fat-4, fat-6, fce-1, fecl-1, fitm-2, fum-1, gale-1, gas-1, gba-1, gcp-2.1, ggtb-1, gly-4, gly-5, gna-2, got-2.2, gpdh-2, gstk-1, gta-1, haao-1, hacl-1, haf-3, haf-4,
haf-6, haf-9, hmgr-1, hpo-13, hrdl-1, hyl-1, hyl-2, ile-1, ile-2, imp-2, imp-3, inx-16, K02G10.5, K05C4.5, K12H4.7, lap-1, let-754, lfe-2, lys-1, manf-1, mans-2, mec-15, mel-32, mig-23, mogs-1,
mrpl-11, mrps-18B, nduf-9, ndus-8, nepr-1, nhr-8, nhx-2, nhx-9, nmrk-1, npp-22, nra-2, nspg-6, nstp-10, nstp-2, nuo-1, nuo-4, oatr-1, odr-4, ostb-1, pas-2, pbs-3, pcm-1, pcp-1, pcp-2, pcp-3,
pdi-3, pfkb-1.1, pgp-3, pink-1, pmt-2, popl-7, ppk-3, pst-1, pst-2, qdpr-1, R07E3.1, R09F10.1, R102.4, R74.7, rad-8, ribo-1, rpn-11, rpt-2, skpt-1, slc-36.1, smp-2, sod-2, spl-1, sptl-1, srdh-1,
srf-3, srp-7, strt-10, syp-2, T02G5.7, T16G12.1, T25B9.9, tag-123, tdo-2, timm-17B.1, tmem-135, tpi-1, tpst-1, tufm-2, tut-2, ubc-7, unc-69, vha-16, vha-4, vha-6, W02B12.1, Y32F6A.4, Y7A5A.1, zipt-2.1, ZK632.4

Gene list: UDP metabolic process (GO:0046048)
